Gene list: PMC11302957__F1
Species: Homo sapiens
Database: Harmonizome dataset PFOCR Pathway Figure Associations 2024
Description: Core components of the Hippo pathway in mammals (Pathway Figure Optical Character Recognition, )
Study: PMC11302957
Link: https://pfocr.wikipathways.org/figures/PMC11302957__F1.html
Set type: pathway
Association: protein-pathway associations extracted from figures in published literature
Measurement: association by literature curation

Genes (7):
AREG, AXL, LATS1, MST1, NUAK2, SAV1, YAP1
